MICALL2 (Homo sapiens): relations recorded in MSigDB transcription factor motif sets

MICALL2 has its expression controlled by DBP; NR1H4; TP53.